Organism: Mus musculus
Source: MSigDB 2026.2.Mm, Mammalian Phenotype Ontology

Members (21):
Ednra, Chd7, Tmco1, Zic3, Pgap1, Hapln1, Gata3, Fgfr1, Vdr, Gnptab, B3glct, Ctsa, Ids, Ski, Arb2a, Tnfsf11, Hspg2, Adamts2, Kras, Col11a2, Sfn

Gene set: MP_ABNORMAL_FACE_SHAPE
any anomaly in the characteristic surface outline or contour of the face
Exact source: MP:0030071
